GO term: peptidyl-lysine butyrylation
Species: Saccharomyces cerevisiae S288C
Database: Gene Ontology annotations
Description: The butyrylation of a lysine residue in a protein. Butyryl is the univalent radical C3H7COO- derived from butyric acid.
Identifier: GO:0140067
Parent terms: is a protein acylation
Aspect: biological process
Evidence codes: IDA direct assay

Complexes and other annotated entities (1):
- ADA complex: involved in, IDA PMID:34140538
